Transcription factor: ZNF747 (zinc finger protein 747)
Species: Homo sapiens
Database: ChEA3 tissue library, muscle
Content: genes co-expressed with the factor in samples of this tissue

Co-expressed genes (300):
KDM8, TTC36, ZBED1, RCC1L, PINK1, UBOX5, MAFA, AK1, NEURL4, WFIKKN2, ARMC5, MRPL46, ZNF839, MBLAC1, VPS51, FOXK2, FTCDNL1, AC018755.18, TBC1D14, VIPR2, RNF166, PELI3, RP11-834C11.7, GPS2, RAB28P5,
CSPG4P13, BEND7, CAPN3, RITA1, INHCAP, RP11-291L22.9, THTPA, ZNF174, OPLAH, PRR34, MRLN, CCM2L, FAM53C, FBXO31, ATP13A5, TPTE2P5, RPS6KB2, POLDIP2, C10orf143, STUB1, GATB, WDR24, ZNF133, DCUN1D2, RP11-1305N21.3,
SLC37A4, WDTC1, HOXA10, ACOT6, ARIH2, MIEF2, TIRAP, NINJ2, HOXA6, GPR146, ZC3H10, NANOS1, YPEL3, SPAAR, TSSK1A, C1QTNF9, EIF4ENIF1, GPATCH3, TIMM23B, NDRG2, EMC9, THAP7, ACSM5, MAGIX, TMEM184A,
RP11-574E24.3, SLC38A3, RMND5B, TPPP2, R3HDM2, NDUFS7, ZBTB17, SLC47A1, DEXI, RP5-875O13.7, D2HGDH, ZNF593, RP11-613H2.1, INCA1, AGAP14P, C6orf47, AC130709.1, PPP1R16B, OR8T1P, HOXA7, PGPEP1L, CATIP, GCSHP5, ZNF205, C14orf93,
ZNF710, CWC15, RP11-104G3.2, RP11-100G15.12, SERGEF, ADSL, LMO7DN, RP11-702H23.2, TFEB, TADA2B, NRG2, RNF123, NUBP2, ENSA, GRIP2, RNF126, GLUD1P2, ESRRA, CCDC192, ZDHHC4, RELT, C15orf61, DUSP19, PDPR, RP11-505K9.4,
RP11-27I1.4, VXN, NCBP2L, PPP1R2, MTLN, DRC11L, PPP2R2D, RP5-1061H20.3, NFATC3, HOXA9, TRIM72, NUDT3, AAMDC, GCSHP3, SYNM, AP002884.2, PGAM2, GRTP1, AC131097.4, RP11-195F19.5, ABHD16A, PTCHD3P1, MAN2A2, CCNQ, ZRANB1,
NARS2, PLA2G15, MLYCD, ADAP2, SYNGR2, ING5, PLEKHM2, NOS2, ANKRD40, KIF1C, ZFAT, RP11-211G3.2, ACR, RP11-6L6.2, ASCL5, CHMP6, SYNJ2BP-COX16, ECSIT, VPS52, BAG3, DES, METTL25B, VWA7, DNASE1L2, MAP3K10,
THAP3, BLVRB, COQ9, OR7E13P, RP11-746M1.8, SNUPN, MCRIP2, CARD14, SULT1A4, ARHGEF10L, PANK4, PPP1R3F, USP19, MRPS2, PCDHB4, RP11-486O13.5, TOM1, GOLGA7B, DDN, LBX2, NKX6-2, GRIFIN, GFER, MECR, EEPD1,
RP11-204M4.2, RCL1, RP11-123K3.4, ZNF232, RP11-96L14.7, NUDT22, EEF1D, RP11-506K19.1, BP-2171C21.2, RP11-536P16.4, TDRKH, MT1X, ZNF438, AKTIP, KIAA0040, RPTOR, LINC00674, RP11-301M17.1, RP11-50E11.2, LBX1, CHTOP, KCNE2, NSFL1C, CPO, ASB16,
TMEM265, SNX20, PICK1, KCNJ11, ABHD11, MISFA, SGF29, MANEAL, RP11-141C7.2, RNF31, AC005255.5, RASA4B, HEXIM2, CACNA2D3, AGAP5, PACSIN3, PARG, KIZ, BOLA1, RP4-803A2.2, FASTKD4, TEX12, CDNF, IQSEC3, APIP,
MOCS1, AC093063.2, H1-12P, DGAT1, RP11-529I21.2, HCG27, SPDYE18, PABPC4, ACYP2, PLPP7, SPDYE15, PROB1, ZNRF1, ABCF3, RAB40B, ALDH1L1, CAMTA2, TMEM61, ZNF566, HAGH, CAMK2B, RP11-213G2.1, RP11-274B21.12, ACKR5, GFOD3P,
WHAMM, SLC2A4, CDPF1, ZC3HC1, RP13-644M16.4, RGP1, TTC33, KRT8P12, ZFP2, PCBP1, SMIM2, C19orf47, MUC22, PTPN3, PRPF40B, VRK3, PPP6R2, TMEM266, STK11, RP11-536P16.8, OR5BK1P, RBKS, CROCCP2, SRD5A2, XXBAC-BPG181B23.6
